microRNA set: TEDDM1
Species: Homo sapiens
Database: miEAA, miRTarBase mature

microRNAs (14):
hsa-miR-6808-5p hsa-miR-8071 hsa-miR-4680-5p hsa-miR-766-5p hsa-miR-4722-5p hsa-miR-4768-3p hsa-miR-4649-3p hsa-miR-940 hsa-miR-7854-3p hsa-miR-7158-3p hsa-miR-6893-5p hsa-miR-203b-3p hsa-miR-1827 hsa-miR-6134
